Set: mitogen-activated protein kinase binding
Species: Homo sapiens
Database: Harmonizome dataset GO Molecular Function Annotations
Description: Interacting selectively and non-covalently with a mitogen-activated protein kinase. (Gene Ontology, GO_0051019)
Link: http://amigo.geneontology.org/amigo/term/GO:0051019
Set type: molecular function
Association: gene-molecular function associations from curated gene annotations
Measurement: association by literature curation

Genes (21):
ARRB2, DUSP2, MICAL2, ACE, SIRT1, MAPK7, SPAG9, TPR, NBR1, GTF2I, DIRAS1, NFATC1, TAB1, MAPKAPK3, ABL1, MAPKAPK2, PTPRJ, TNIP1, ATF7, RPS6KA4, MAPKAPK5
